Gene list: Retrosplenial area, lateral agranular part, layer 6b
Species: Mus musculus (genes given as human orthologs)
Database: Harmonizome dataset Allen Brain Atlas Adult Mouse Brain Tissue Gene Expression Profiles
Set type: tissue
Association: gene-tissue associations by differential expression of gene across tissues
Measurement: gene expression by in situ hybridization

High expression (616):
GLP2R, LOC100129924, ELP5, MYBL1, ACOT9, VPS13A, C1orf56, GPI, ZRANB3, ADNP2, ZNF569, FCAMR, SH2B2, TRPA1, FGF5, SLC14A2, HAS2, ST6GALNAC2, TERB1, CCDC90B, GJD3, CAPN13, TOGARAM1, MARCHF9, DNAH10,
PTPN20, IL23A, KBTBD12, DYNC2I1, TAS2R13, SACK1F, SRD5A2, FHIP1B, SMYD5, CCN1, ZNF606, RAB3D, TRIB1, TAS2R40, CD163, SIX6, MEF2D, TG, DENND6A, OXCT1, HERC4, GALE, PIM3, TMEM217, EID1,
S100A4, FGF6, CFI, HUS1B, TSTD1, SRP68, DOC2A, ZSWIM5, PHF21B, CENPB, HEATR3, TBC1D32, FGG, NAPB, SLC16A7, NEUROG1, INPP5D, ROCK1, FNDC4, RAB11FIP4, LRCOL1, TRPV1, CFAP251, USP30, SLC46A1,
PDLIM1, ADAM7, MTO1, BPIFB2, ZYG11A, UQCC4, AGXT2, GLI3, BCL7A, NECAP2, FBXW5, ADAM20, SACK1A, AP4E1, RCN3, BLZF1, TBR1, COL5A1, RAVER1, RBIS, ARL16, KLF9, ANTXR2, DDHD2, DPEP2,
RUMY1, CA5B, POFUT3, SYNGR1, NFKBIB, CREBBP, CNKSR1, CD34, LRRC52, ZSCAN5B, DEPDC1, FLAD1, DUSP3, KLRG2, ILDR1, GADD45B, TLE4, TGFBR3, KIF2C, NUDT5, MECP2, POP7, PGAM5, MTERF2, SFT2D1,
MMP1, CDIPT, CSTA, KRT80, POLR2H, MRGPRX4, TRIM47, ANTXR1, LIPG, HOGA1, CD207, SOX17, GALNT9, PRSS27, MAP3K9, PIN4, OR2AG1, NGRN, DHH, SCAMP5, TMEM200A, ITPRID1, CAD, GK5, OPN1SW,
TRAPPC12, PSD3, MADD, KRT6B, FCN1, PPME1, LAMC2, PKN1, LGALS2, STX1B, SMPDL3B, PPID, RNF126, KIF16B, SCARF1, SDK2, ELL2, IGSF9B, PLA2G12A, WDR86, RDM1, ZNF175, VIPR1, BCL2L14, KCNK6,
NOP53, PPIF, DMRT2, CHRNG, GATD1, RBM48, TSEN2, CYB561, MAN2C1, DCTN6, KDELR1, SPRED2, DNAI2, HMGCR, RAC2, JCAD, NR4A3, SH3GL2, ENGASE, IQCF1, ETV2, STEEP1, DIAPH3, CXXC4, CBX1,
LRATD2, ZNF335, FXYD4, ZDHHC18, LPCAT4, MTERF1, UBE2E1, ADNP, RAI1, TPPP, CXCR3, RIPOR3, WDR54, KCNH5, POLR2E, SELENOK, MYL4, ZKSCAN3, DHPS, GNL1, KLHDC3, SPMIP3, RHOBTB2, LOC102723903, LARP4B,
SPATA2, ITGBL1, CHRNB1, PRKCB, RELL1, CARS1, GLT8D2, EDNRA, OSBPL10, BTBD10, SLC25A46, SLC27A5, TRIM54, FOSB, MROH9, ACOT1, DENND5B, CXADR, GMEB2, CNTN3, PLEC, ELP6, TICAM2, GZF1, TDRD9,
C6orf120, HSF2BP, FGD3, SHB, GRPEL2, PIAS2, PRAP1, PRRG4, SYP, EPHB6, AQP2, ARHGAP1, SCN2A, DNAJC28, TYRP1, BAK1, DCLK1, TANC2, SNCB, PRR16, PDGFB, ADPGK, BTBD8, CYP4F12, GPR34,
DMXL2, IREB2, IER5, NHERF4, ARL13B, PAMR1, ADGRA1, PCDHA9, TLE1, PYCR2, IL18R1, CGA, SLC25A53, ATRX, HKDC1, EIF4A1, PSMC3IP, BRK1, TTBK1, ART1, PDE1A, ZSCAN30, ENAM, UPK3B, CCDC80,
MAP3K5, YWHAB, PHAF1, FMR1, GRK6, CAMP, GIPC2, AIRIM, DKK3, ASAP1, TEX30, FAM180A, TNFRSF13C, TAF2, TEX10, CDCA3, RSF1, ETV5, HERPUD2, KCNMB3, TMEM132A, TBC1D24, MEX3C, KLF15, SOX18,
CORO1A, GAL3ST4, CDH19, OR13J1, L3MBTL4, ZDHHC16, SSTR4, WDR4, UPB1, SLC39A8, PLCL2, RHBDL2, DIRAS2, SLC2A2, ZSCAN10, OTX1, AMDHD1, HNRNPLL, DHRS9, PLEKHG5, CARNMT1, MCL1, UNC50, SUSD5, ARFIP2,
SHARPIN, NDEL1, STRN4, SF3A3, CGGBP1, CMIP, STON2, EID2, FEZF2, IRF2, ZMYND8, LRG1, AP4S1, MBOAT2, GSC2, FBLN2, PKHD1L1, NDST1, NFIX, UBE2L6, POLR2C, WDR45B, SSBP3, UBE2W, MMP21,
PBK, STAT4, HACD2, HSF1, TLX3, PCDHA12, MYLIP, DNAH8, RNF24, VGLL4, MAFF, FADD, R3HDM2, CFAP184, IFRD1, RBM41, MLLT3, SF3B1, MCMDC2, ADAM15, PLPBP, ARFGEF1, OR2T1, OR2C1, RXYLT1,
KCNIP3, CHRM3, SYT7, CCDC12, MYL2, RILPL2, PTK2, SLC60A1, GRAMD1B, ZFAT, KCNK15, ABRAXAS1, ST6GALNAC6, FPR2, KLRG1, CAP1, RB1, KIAA1217, TCAP, PSMF1, GIPC1, ATP2A2, CWC27, DKKL1, ZGPAT,
KCNH3, MITD1, KRT77, GNRHR, EFR3A, RHOU, LDB2, NME7, PQBP1, WNK4, LHFPL4, TTPAL, IQGAP3, HSPG2, KRT79, CHN1, CDC25B, MRPL48, PRDM15, APOL6, TUSC1, DKK1, FLJ22184, SLC5A6, CDH12,
FNBP4, DCLRE1A, TMEM139, VTI1A, GXYLT2, PFKP, CFTR, CTRC, GNB1, HLTF, PPM1H, TRAM1L1, CHRNA9, OSER1, ZNF143, CTDSPL2, AFDN, MELK, CYFIP2, GNL3, MAFB, EXOSC10, ZFP92, GRM3, MTA2,
JADE2, UBE2I, ZFPM2, PROCR, SNX4, SYT8, TWNK, KCNE3, POMGNT1, OTOA, TRDMT1, ARHGAP25, CORT, SIL1, MAEL, SPRYD7, IGSF21, RBP4, IGFBP4, ARNT2, GPR15, SEC11A, NUP160, TGM4, DPF1,
RXFP1, CENATAC, ABCB6, KCND1, NDFIP2, ATP9B, OR4K2, CLK3, KLHL30, RICTOR, FAM151B, ITGA5, TNFAIP6, FBXO5, NPTX1, ARHGAP17, ATP6V1D, FAF2, ADIPOR1, PER1, RAB6B, STX1A, KLC3, MED14, AHDC1,
GDAP1L1, SHBG, SCAI, CSE1L, GPN1, FRMD6, GADD45A, PMS2, SMTNL1, PCDHA3, MYO5A, RAB5B, SNRNP25, IZUMO1R, NR5A1, PALS2, ATP1A1, ZNF426, PIP5K1C, PCSK1, MAN2A1, SLC8A1, SLC24A2, TRAPPC6A, IGSF6,
PDZRN3, ZFAND3, TBC1D30, OR13A1, MNMIP1, SPATA25, PIK3R2, LAMTOR1, EPC2, AGXT, DIO2, EIF3C, PPP4R2, SRPK2, UBTD2, NINJ2, MAPK10, SNAPC5, CHRD, OTUD6B, GYS2, H1-6, YDJC, ZNF322, DPP10,
USP2, SEPTIN1, B3GALT2, RLF, RAI14, APBB1IP, PLD4, GALNT12, FBH1, BMF, LIMCH1, ATP12A, MISP, RAP1GDS1, RHOBTB1, CCAR2, SULT2B1, RPRM, POPDC2, RLN3, ZFP90, MAK16, PDXP, INTS14, INTS13,
BHLHE40, GNL2, SPSB1, TIMMDC1, OAZ3, BSN, UPK2, PGM2L1, TMEM86B, PPP2R1B, ADAMTS8, KATNAL1, HELB, PHF24, FAM209B, ZBTB16

Low expression (648):
ATP2C2, BBOX1, METTL18, RHBDF2, EPHX1, NPBWR1, ADAMTS12, ABHD5, RFXANK, MOGAT2, ASF1B, CCNJ, D2HGDH, TEX12, GAL, FAM227B, GPRIN2, TOP3B, TRAM2, SLC26A2, FGD6, CD74, KDM5D, ZNF780A, PELI2,
TYW5, TAP1, CUL7, GTF3C5, KCNE4, PAG1, GRHL2, HOMER3, ADAM28, KCNK7, UGT2B28, PABPC4, ZBTB24, HAUS8, QPRT, ACMSD, TNK1, CTXN2, ACE, TMEM45A, ZSWIM3, PLAAT5, SEMA3D, ASB2, IFRD2,
CCDC78, ART4, EN1, AVPR2, GFI1B, LIN9, TRIB3, C12orf56, SNAPIN, HPSE2, P2RY10, UBLCP1, TEX38, MMP9, ARHGEF16, PCGF1, ZBTB49, APOE, PLEKHF2, COLEC12, C14orf39, LILRB4, TMUB1, SPATA13, KATNA1,
ERCC6L, ZNF263, GLO1, TWSG1, SLC16A4, TXNRD3, TTLL6, C6orf136, RNF151, NMU, HMOX1, EARS2, MYOM2, CD96, STEAP1, CNOT6, AIMP2, PRELID3B, NUDT1, ABCG2, GPR62, OSM, PIGV, POU5F1, SCARB1,
EGLN2, MYCBPAP, CSHL1, CLEC16A, CAPZA1, TGIF2LX, MMP11, TAS2R38, RIMKLA, CPN1, LOC730159, ABCD4, CALR3, PEPD, SPRTN, DUSP13B, TMLHE, IL24, AAAS, AMDHD2, RNF223, SLFNL1, SLC6A13, PIK3R4, CXCL10,
LRRC27, AGRN, CCRL2, RFK, SPAG1, TAP2, COL4A4, MIP, AHR, HSPB1, CAPN5, DBT, ADI1, MARCHF3, REX1BD, ARHGAP42, WDR55, TCN2, TAPBPL, CLK2, PLCB3, POU2F1, SELENOV, MYLK, DNALI1,
MPPE1, DLK1, SLC41A3, ALKBH3, RSU1, CCDC85A, AUNIP, NUCB1, SRXN1, PDIK1L, ANKRD13D, TMTC1, PRELP, MICU3, S100A8, PLBD1, GALNT1, TXNDC5, BBS2, TMEM207, NMB, RCSD1, ERI1, SLC22A8, SLC16A9,
ALS2, TNN, ACCS, STYXL2, NHS, MORC4, POLR3C, CDH23, HMGA1, DUS4L, MAST4, COL4A6, NDUFAF1, ENTPD3, EPB42, AUH, CD200R1, CD48, TXLNG, ITIH5, APOOL, CENPN, CCL11, KRTCAP2, ZDHHC3,
AKAP14, UBQLNL, TMEM38B, PAX9, AIF1L, MKRN1, CDHR1, IFT52, OLFML1, KCNG2, CD79A, PNPLA2, ZXDC, WFDC1, GLMP, CD28, PARVA, IL16, AOX1, OR1N2, PRPF40B, POC5, KCTD21, TMEM186, QNG1,
LAMB2, IQCB1, TMPO, GCKR, SLC2A4, VWA1, USB1, DHRS7, RNF222, SHH, SEC31B, HSF2, GTF3C2, NRROS, SMARCA2, LILRB3, RAD51, TLR9, ANKUB1, LRRC63, CDK5RAP1, BCL2L10, MRPS23, TADA2A, SPEM2,
LY6G6C, SPPL2C, AP3B1, TREX1, RUFY4, DCK, SLC23A3, FAM162A, HYAL2, TMEM209, CD209, FASTKD4, YTHDF3, KCTD9, SYCE1, TLN1, GORASP2, DPY19L2, MRPS5, LRCH1, THAP12, QRFP, CATSPERB, APOBEC4, PRKDC,
PIGF, STOM, SEC16A, POLK, PIRT, MOV10L1, ETAA1, FKBP14, UCP3, DNAJC1, MED8, IFIT1, EPN3, ZNF618, EDEM1, FBRS, LMX1A, CFAP418, KRT39, GSTM2, GPR82, H2BC10, CATSPER3, TXNDC15, GALC,
ZNF383, CFAP298, FAM111A, SS18, MATN1, PLK3, LTC4S, IDH2, FOXA1, KCNK13, INO80C, PIERCE2, DDAH2, TMEM248, GLG1, USP39, SUPT3H, MFSD6L, PPY, CAPN1, CAV1, EVI2B, MAGT1, VPREB3, NDUFAF2,
METAP1D, ARMH1, IL13RA1, HLA-DQA1, SPAG16, EMG1, RRAD, CCDC83, CHPT1, AXIN1, NPHS2, GLB1L3, ITPRIP, COX18, GNG7, CXCL13, STPG4, RTL4, PPIH, TLR8, PLCH1, ENKD1, ATOSB, NOC3L, BPIFB1,
RPS12, ZNF474, FGL1, KIF23, TMEM205, CRYBG3, TAS2R39, PPIE, CIB4, IMPG1, AK3, NLRC3, KPRP, MIA2, NAGA, TSPAN4, DNAJB12, SYPL1, RIT2, ZC2HC1B, TAOK2, CYSRT1, PACRGL, LIG1, TMC4,
ZBBX, BOLA1, DHX34, CD300LG, ENTPD2, ZBTB20, MEP1B, ABHD3, EXO5, COQ8B, LYPD5, TMEM35A, SERPINA3, RPL18A, FAM117A, CST3, MRPS28, SCARF2, PIGP, PTS, ZNG1A, KDM8, ODAD2, CXCL6, PALB2,
ANXA2, INSL5, ENTPD5, POSTN, SLC4A2, COL11A1, CCDC34, CAMK2D, DDX60, RNF224, GCH1, ACSL3, SFXN2, INSRR, UQCRC1, DNER, SHKBP1, DBI, FLII, FAM170A, COX11, ZDHHC12, MCRIP2, DAAM1, BLTP2,
LGALS9B, FAM20C, ARMC6, A4GALT, PRDM6, KCNA10, ASPM, ALDOC, YWHAZ, HDAC2, ZMPSTE24, PRKRA, TBCD, SLC35A3, PCYT1B, SNX20, FAAP20, HSD17B2, GABPB2, TCTA, ERICH6B, ZNF687, TUBGCP4, ERCC8, AP3S2,
ANKRD2, STEAP2, SPCS2, MMUT, DNAJA4, TMEM176A, MYBBP1A, SRBD1, EIF3F, CEP55, AEBP1, C16orf54, RAF1, SPO11, IFI35, KLHDC8A, CMC2, ANKRD52, PLCB2, SPTSSA, NEFH, SERPINA1, CCDC8, NANOS2, C19orf38,
LDLRAP1, CD5L, APC2, TMED4, PAICS, CEP120, NXNL2, MT-ND3, TIGD4, TMEM229A, EXOSC2, RNF207, MBTD1, HTR7, PRR32, FARS2, ADCY10, PLGRKT, CACHD1, VIT, PARN, GTF2E2, H1-8, IL6R, APOM,
SNRPD2, PPCS, RABL3, ZC2HC1C, B3GALT5, HOXD4, GSDME, NECAB2, GSAP, ARL14, ARHGAP24, DCT, LENEP, HSPA4L, MYOF, AKR1B10, SGPP1, MCM2, NELFE, GARIN5A, PRLHR, ANO2, HOXC4, POGLUT2, DUSP11,
AMPD3, RALGAPB, EPB41L4A, NPL, MRPS22, ACAA2, KANK2, PRR23A, TBC1D4, TRAPPC4, PPCDC, ZNF410, MAP3K19, PID1, SLC33A1, SFN, NDUFA7, DLX3, TMPRSS12, DSP, ORMDL3, PPP1R13B, FUT4, FRMD4A, HK3,
CLYBL, ITGA10, OR4M1, MMD2, PLIN1, LRPAP1, KARS1, RAB43, RNF213, FZD4, HSPB7, ARL9, POLR2B, TKT, DRC10, AURKB, AKR1D1, ELMO3, APOBEC3B, AMER1, DAD1, LYSET, ASB1, CYP3A5, FBXO43,
C1orf115, CCNDBP1, DPY19L4, RPL15, HPS3, HMG20B, GK, CDA, FAM216B, FAM174C, HSPB8, TNFSF13B, STEAP4, CHCHD2, C9orf43, MARF1, DDX59, SEZ6L2, SCPEP1, BCS1L, RNPC3, SLC22A15, CACUL1, AHCY, CDH17,
URGCP, ATRAID, TMEM165, FHL1, EDDM3B, SCNN1G, RTP2, PRKCH, WDR27, FASTKD2, AP1M1, ILKAP, HECA, GRM6, NOP9, SH2D1B, BSG, P2RX3, XPA, FSHB, CDH22, PLEKHN1, E2F6, TRIM7, MRPL45,
F13A1, AQP4, DGKQ, NGDN, C10orf71, TRIM2, PHB2, CFAP299, DNAJB4, FAHD1, TANC1, EXOSC3, RCC1, TTC12, CCT5, TMEM128, CAMSAP1, IPO4, G6PC1, GHR, EPB41L5, SIX1, PCYT1A
